Organism: Homo sapiens
Source: Probes & Drugs

Targets (23):
- ALPHA5: biochemical pActivity 8.72
- ALPHA7-1: biochemical pActivity 8.72
- ALPHA7-2: biochemical pActivity 8.72
- AMPC: biochemical pActivity 5.55
- B1: biochemical pActivity 8.72
- CHRNA3 (cholinergic receptor nicotinic alpha 3 subunit): cellular pActivity 4.85
- CHRNA4 (cholinergic receptor nicotinic alpha 4 subunit): biochemical pActivity 6.01; cellular pActivity 5.58
- CHRNB2 (cholinergic receptor nicotinic beta 2 subunit): cellular pActivity 6.14
- FOXA2-A: biochemical pActivity 8.72
- KMT2A (lysine methyltransferase 2A): biochemical pActivity 4.45
- MEN1 (menin 1): biochemical pActivity 4.45
- MPALPHA-2: biochemical pActivity 8.72
- NACHRALPHA1: biochemical pActivity 8.68
- NACHRALPHA2: biochemical pActivity 8.68
- NACHRALPHA3: biochemical pActivity 8.68
- NACHRALPHA4: biochemical pActivity 8.68
- NACHRALPHA5: biochemical pActivity 8.68
- NACHRALPHA6: biochemical pActivity 8.68
- NACHRBETA1: biochemical pActivity 8.68
- NACHRBETA2: biochemical pActivity 8.68
- NACHRBETA3: biochemical pActivity 8.68
- NACRALPHA18C: biochemical pActivity 8.68
- NICRA3: biochemical pActivity 8.68

Compound: IMIDACLOPRID
